microRNA set: NONHSAG030396
Species: Homo sapiens
Database: miEAA, NPInter precursor

microRNAs (1):
hsa-mir-206
